Organism: Mus musculus
Source: miEAA, miRWalk GO mature

microRNAs (34):
- mmu-let-7b-5p
- mmu-miR-106b-5p
- mmu-miR-10a-5p
- mmu-miR-122-5p
- mmu-miR-124-3p
- mmu-miR-133a-3p
- mmu-miR-133a-5p
- mmu-miR-136-5p
- mmu-miR-149-5p
- mmu-miR-155-5p
- mmu-miR-17-5p
- mmu-miR-181a-5p
- mmu-miR-19b-3p
- mmu-miR-1a-3p
- mmu-miR-200a-3p
- mmu-miR-21a-5p
- mmu-miR-221-3p
- mmu-miR-223-3p
- mmu-miR-24-3p
- mmu-miR-26a-5p
- mmu-miR-297a-5p
- mmu-miR-29a-3p
- mmu-miR-29b-3p
- mmu-miR-301b-3p
- mmu-miR-30e-5p
- mmu-miR-324-3p
- mmu-miR-340-5p
- mmu-miR-34b-5p
- mmu-miR-362-5p
- mmu-miR-425-5p
- mmu-miR-541-5p
- mmu-miR-758-3p
- mmu-miR-7b-5p
- mmu-miR-9-5p

microRNA set: GO0007160 cell matrix adhesion
